Organism: Nakaseomyces glabratus CBS 138
Source: Gene Ontology annotations
Aspect: cellular component
Evidence codes: IEA electronic annotation

Genes annotated directly: located in, IEA (291):
ADP1 AQY1 ATM1 AUS1 CAGL0A00209g CAGL0A00517g CAGL0A00737g CAGL0A01133g CAGL0A01221g CAGL0A03212g CAGL0A03784g CAGL0B01012g CAGL0B02233g CAGL0B03245g CAGL0B03465g CAGL0B03773g CAGL0B04191g CAGL0B04433g CAGL0B04565g CAGL0B04697g CAGL0C00231g CAGL0C00429g CAGL0C00539g CAGL0C01727g CAGL0C01771g
CAGL0C01859g CAGL0C03487g CAGL0C03652g CAGL0C04763g CAGL0C04961g CAGL0D00704g CAGL0D01958g CAGL0D02178g CAGL0D02640g CAGL0D02662g CAGL0D03322g CAGL0D04422g CAGL0D04708g CAGL0D04928g CAGL0D05720g CAGL0D05742g CAGL0E00429g CAGL0E01089g CAGL0E01353g CAGL0E01617g CAGL0E01969g CAGL0E02519g CAGL0E03113g CAGL0E03355g CAGL0E03982g
CAGL0E04004g CAGL0E05258g CAGL0E05632g CAGL0E06006g CAGL0E06160g CAGL0E06292g CAGL0E06556g CAGL0F00759g CAGL0F01639g CAGL0F01771g CAGL0F02805g CAGL0F03443g CAGL0F03685g CAGL0F04455g CAGL0F04499g CAGL0F05401g CAGL0F05951g CAGL0F06721g CAGL0F09053g CAGL0G02453g CAGL0G03157g CAGL0G03487g CAGL0G03773g CAGL0G04631g CAGL0G04807g
CAGL0G05632g CAGL0G05962g CAGL0G06270g CAGL0G06358g CAGL0G06468g CAGL0G07018g CAGL0G07337g CAGL0G07601g CAGL0G07799g CAGL0G08085g CAGL0G08338g CAGL0G08932g CAGL0H00572g CAGL0H00803g CAGL0H01397g CAGL0H01606g CAGL0H02519g CAGL0H03399g CAGL0H04125g CAGL0H04477g CAGL0H04961g CAGL0H05401g CAGL0H05599g CAGL0H05687g CAGL0H08393g
CAGL0H09416g CAGL0H10076g CAGL0I00286g CAGL0I00418g CAGL0I00682g CAGL0I01628g CAGL0I02508g CAGL0I03784g CAGL0I03872g CAGL0I04312g CAGL0I04378g CAGL0I04664g CAGL0I04752g CAGL0I05280g CAGL0I06534g CAGL0I06831g CAGL0I07381g CAGL0I07447g CAGL0I07491g CAGL0I07865g CAGL0I08569g CAGL0I08701g CAGL0I10472g CAGL0I10494g CAGL0I10626g
CAGL0I10747g CAGL0J00363g CAGL0J00407g CAGL0J00495g CAGL0J00715g CAGL0J01353g CAGL0J01870g CAGL0J04312g CAGL0J04378g CAGL0J05104g CAGL0J08184g CAGL0J08294g CAGL0J08712g CAGL0J09306g CAGL0J09416g CAGL0J09658g CAGL0J10626g CAGL0K00407g CAGL0K00583g CAGL0K00979g CAGL0K02651g CAGL0K02739g CAGL0K03025g CAGL0K03179g CAGL0K04367g
CAGL0K04521g CAGL0K05577g CAGL0K05753g CAGL0K06237g CAGL0K06501g CAGL0K06809g CAGL0K07073g CAGL0K07337g CAGL0K07392g CAGL0K08492g CAGL0K09570g CAGL0K09988g CAGL0K11880g CAGL0K12716g CAGL0K12914g CAGL0L00561g CAGL0L00715g CAGL0L00737g CAGL0L01419g CAGL0L01881g CAGL0L03476g CAGL0L03498g CAGL0L03696g CAGL0L04884g CAGL0L06358g
CAGL0L06490g CAGL0L06710g CAGL0L07172g CAGL0L07216g CAGL0L07546g CAGL0L07766g CAGL0L08294g CAGL0L08448g CAGL0L08888g CAGL0L09207g CAGL0L10604g CAGL0L10868g CAGL0L11814g CAGL0L12210g CAGL0L12342g CAGL0L13068g CAGL0L13244g CAGL0M00220g CAGL0M00528g CAGL0M01078g CAGL0M01672g CAGL0M03465g CAGL0M03729g CAGL0M04147g CAGL0M04301g
CAGL0M05489g CAGL0M05841g CAGL0M06347g CAGL0M06787g CAGL0M07249g CAGL0M08250g CAGL0M08272g CAGL0M08448g CAGL0M08552g CAGL0M09229g CAGL0M09427g CAGL0M11104g CAGL0M11308g CAGL0M11330g CAGL0M12881g CAGL0M13233g CAGL0M13255g CAGL0M13321g CCC2 CCH1 Cgai1 Cgai2 Cgai3 DIP5 DUR31
ERG1 ERG24 ERG28 ERG4 ERV29 FCY2 FCY21 FEN1 FPS1 FPS2 GAP1 GIT1 GPI14 HXT1 HXT14 HXT3 HXT4 HXT5 KEX2 KRE2 LAC1 LEM3 MDL1 MEP2 MID1
MMT2 MNN10 MNN11 MUP1 PDR12 PEP1 PEP12 PEX23 PEX23B PEX32 PHO84 PHO87 PHO91 PMA1 PMT2 PXA1 PXA2 RAS1 RER1 RIP1 ROA1 RTA1 SCS7 SDH4 SLC1
SMF3 SNF3 STE2 STE3 STE6 SUR4 THI7 TMN2 TNR1 TNR2 TPN1 TRK1 VPS34 YBT1 YCF1 YOR1

Further genes annotated to more specific terms (180):
APL2, CDR1, CWH43, CAGL0F04389g, PHM4, CAGL0M11968g, CAGL0H03938g, ATP7, CAGL0I08195g, CAGL0D00418g, CAGL0L12144g, PEX17, PEX14, CAGL0G01188g, STV1, CAGL0G10153g, CAGL0H01485g, CAGL0D03102g, CAGL0L12804g, CAGL0F06545g, PEX11, CAGL0K00869g, CAGL0H04543g, CAGL0H07117g, FTR1,
CAGL0K02761g, CAGL0L10736g, ATP3, CAGL0K00539g, CAGL0F08085g, CAGL0M06853g, CAGL0K01199g, CAGL0H03729g, PEX10, TPO1_1, CAGL0H04455g, CAGL0G09174g, CAGL0E01001g, CAGL0I07271g, VMA2, CAGL0G06138g, CAGL0E00649g, CAGL0G04103g, CAGL0D03938g, CAGL0K04147g, CAGL0I05720g, SNQ2, PEX19, PEX2, CAGL0K05225g,
ECM33, CAGL0H07689g, KAR2, CAGL0M09691g, RSP5, CAGL0L02211g, CYN1, STE11, CAGL0K07315g, ANP1, CAGL0K03487g, CAGL0J10450g, CAGL0A04191g, CAGL0L02343g, CAGL0I04796g, CAGL0E05940g, CAGL0A03718g, CAGL0I01562g, ENA1, CAGL0C01793g, CAGL0M03531g, CAGL0G02827g, CAGL0F02871g, FKS2, CAGL0M08008g,
CAGL0L07062g, CAGL0I04136g, CAN1, CAGL0G07403g, COX12, CAGL0E06204g, ATP9, PIL1, CAGL0H05731g, VMA13, CAGL0M05621g, COX2, PBN1, PEX3, CAGL0I09218g, CAGL0C05203g, CAGL0F03597g, CAGL0C03069g, CAGL0A03927g, CAGL0E03872g, FLR2, CAGL0F00495g, CAGL0B03608g, CAGL0H05533g, CAGL0I00330g,
HMG1, PDH1, CAGL0H06919g, PEX25, CAGL0I03652g, VPS27, TPO4, PGS1, CAGL0F08987g, CAGL0G08558g, CNH1, COX3, PEX13, FTH1, CAGL0E05346g, CAGL0J11396g, CAGL0H00242g, CAGL0F02123g, PEX29, GAS5, SIT1, RHO1, HXT6/7, CAGL0A02948g, CAGL0F05269g,
CAGL0E02607g, FLR1, CAGL0C02959g, TPO1_2, GAS2, ACT1, CAGL0B00682g, GAS1, CAGL0J00627g, PEX8, CAGL0D04048g, TPO3, CAGL0H01859g, CAGL0K12760g, CAGL0I08833g, CAGL0H03069g, ECM7, CAGL0L05126g, cytB, CAGL0H00220g, MDM34, CAGL0F05885g, FKS1, PEX5, ATP6,
GEM1, CAGL0C02453g, ATP8, HXT4/6/7, CAGL0L10472g, CAGL0I03718g, CAGL0D03388g, CAGL0M10549g, CWH41, ATG1, CAGL0E04928g, CAGL0D05852g, CAGL0M00352g, CAGL0M00660g, CAGL0F08393g, QDR2, AQR1, COX1, CAGL0K03223g, CAGL0K06325g, CAGL0L02145g, CAGL0K11088g, CAGL0H08932g, CAGL0D03960g, CAGL0H05489g,
CAGL0J08228g, ERG9, OSH2, INP53, CAGL0G05566g

GO term: membrane
A lipid bilayer along with all the proteins and protein complexes embedded in it and attached to it.
Identifier: GO:0016020
Parent terms: is a cellular anatomical structure
Child terms with annotated genes: prospore membrane (15); plasma membrane (61); clathrin-coated pit (2); outer membrane (5); extrinsic component of membrane (4); organelle membrane (94); ascus membrane (1); nuclear outer membrane-endoplasmic reticulum membrane network (25); coated membrane (20); prospore membrane leading edge (1); side of membrane (6); plasma membrane region (13); membrane protein complex (62); membrane microdomain (3)
